GO term: ribosomal subunit export from nucleus
Species: Xenopus laevis
Database: Gene Ontology annotations
Description: The directed movement of a ribosomal subunit from the nucleus into the cytoplasm.
Identifier: GO:0000054
Synonyms: ribosomal subunit export from cell nucleus; ribosomal subunit export out of nucleus; ribosomal subunit transport from nucleus to cytoplasm; ribosomal subunit-nucleus export
Parent terms: is a ribosome localization; is a nuclear export; is a establishment of organelle localization; part of ribosome biogenesis
Child terms with annotated genes: ribosomal large subunit export from nucleus (4); ribosomal small subunit export from nucleus (3)
Aspect: biological process
Evidence codes: IEA electronic annotation

Genes annotated directly (2):
- ran.S (RAN, member RAS oncogene family S homeolog): acts upstream of or within, IEA
- ran.L (RAN, member RAS oncogene family L homeolog): acts upstream of or within, IEA

Further genes annotated to more specific terms (3):
sdad1.S, nup88.L, nup88.S
